LUZP6 (Homo sapiens): relations recorded in curated interaction databases

LUZP6 interacts with HNRNPH1 (BioGRID) [PMID 26760575].